Organism: Homo sapiens
Source: Harmonizome dataset GO Biological Process Annotations 2025
Set type: biological process
Association: gene-biological process associations from curated gene annotations
Measurement: association by literature curation

Genes (16):
- ADTRP (androgen dependent TFPI regulating protein)
- AKT1 (AKT serine/threonine kinase 1)
- BMP5 (bone morphogenetic protein 5)
- CCN3 (cellular communication network factor 3)
- CD200 (CD200 molecule)
- CD200R1 (CD200 receptor 1)
- DUSP12 (dual specificity phosphatase 12)
- EMILIN1 (elastin microfibril interfacer 1)
- GCSAM (germinal center associated signaling and motility)
- GREM1 (gremlin 1, DAN family BMP antagonist)
- LINC02762 (long independently transcribed non-coding RNA 2762)
- MIA3 (MIA SH3 domain ER export factor 3)
- PLCB1 (phospholipase C beta 1)
- SLAMF8 (SLAM family member 8)
- SLIT2 (slit guidance ligand 2)
- WASL (WASP like actin nucleation promoting factor)

Set: negative regulation of mononuclear cell migration
Any process that decreases the rate, frequency or extent of mononuclear cell migration. Mononuclear cell migration is the movement of a mononuclear cell within or between different tissues and organs of the body. (Gene Ontology, GO_0071676)
Link: http://amigo.geneontology.org/amigo/term/GO:0071676
